TCF12 (transcription factor 12)
Homo sapiens, ChEA3 tissue library, colon

Content: genes co-expressed with the factor in samples of this tissue

Co-expressed genes (300):
ZFR, ZNF507, PIBF1, PKN2, STAU2, CCNT2, ATP7A, TTC17, SNAPC3, UBR3, PTPDC1, DPP8, TENT2, TIGD2, FNDC3B, TBCK, PRPF40A, POU2F1, NAA16, DOP1A, SF3B1, STAM2, SPRTN, SOCS4, TCERG1,
DCUN1D1, SDAD1, ORC3, ARID4B, RP11-244H3.4, RP11-449H3.3, ECD, ARB2A, ANAPC10, OGFOD1, METTL14, ZNF226, CACUL1, ATF2, CDKAL1, CWC22, MFSD8, TMLHE, HECTD2, IFT74, TTLL4, SGMS1, ZNF346, KPNA1, PIAS1,
H2BC18, SUPT3H, CTPS2, RSBN1L, OXNAD1, TMED5, TBC1D31, DDX20, GPATCH2L, MTRR, GOSR2, RNPC3, ISCA1, FERRY3, ZNF654, POMK, NR2C1, METTL15, DHX36, CCDC7, POLI, YIPF5, GTF2E1, ZFP64, RAD51B,
AMMECR1, ARMCX5, TRMT11, NFIB, DR1, AP3M1, BFAR, ATAT1, GRHL2, MRFAP1L1, LONRF3, INTS4, CAAP1, RABGAP1, GSTA4, CAPN7, SLC29A3, COMMD10, EXOSC3, ARL6IP6, SAMD12, EIF4G2, GCFC2, CCDC18, SPIDR,
RIT1, ZNF232, NDC1, RETREG3, RP5-874C20.8, CUX1, PMF1-BGLAP, METAP1, ATF1, RNF169, USP45, UFM1, CSRNP3, VRK2, DCAF6, OSGEPL1, PSMD10, DPY19L2P3, CTC-487M23.8, RP11-474G23.1, RP11-77K12.1, PHIP, BBS1, PEX14, ADGRF3,
ABHD13, NDUFC2-KCTD14, ATP6AP1, C5orf24, ABCC11, ZNF292, POLE2, SLC25A15, SPTLC1, GARIN5A, YES1, CAMTA1, OTUB1, ERCC8, GOLPH3, ST7L, DUS4L, ZNF586, ATXN1, HDAC2, RPS6KC1, GPHN, DCAKD, TMEM217, FPGT,
PTN, NMNAT3, SPA17, RP11-196G11.1, AL358852.1, ATP5PF, IPO11, RP1-34B20.21, STX17, PRMT3, TTC33, TBPL1, MSL2, BTBD3, SUPT7L, RP11-849H4.2, ZNHIT6, ZNF45, RNF146, TRIP4, UBA5, DMAC1, PLRG1, GNG12, DHX35,
SCFD2, RP11-561C5.4, ROBO1, MAT2B, ANKMY1, BLZF1, SBDSP1, MARCHF3, TMEM230, EMC4, SARNP, FSAF1, RP11-1134I14.2, EIF2B1, PPP4R3B, H2BC7, TRMT13, ZNF606, TMEM69, HACE1, MPV17, TMSB4XP4, ZNF148, MTDH, CDADC1,
ELP4, SS18, GOLGA7, H2BC4, CDK8, DNAJC15, SRPRB, ZNG1F, NPHP3-ACAD11, PDCL3, UBE2E2, COPS5, SEC61A2, CNOT4, H4C5, ALG6, ETFRF1, RP11-20I23.3, F8A3, MCEE, MFF, NOL7, TPM3, C14orf119, GSS,
RAB7A, SH3BGRL3, BOLA3, DTNBP1, TBP, SRFBP1, HP1BP3, ZNF852, ZNF687, PBDC1, RP11-475E11.9, OST4, C19orf53, NDUFA7, LMO4, MANSC1, AK8, SAAL1, FXYD5, POLR2I, OGDH, DNM3, TPP1, CEBPG, MRPS30,
EWSR1, ATAD2B, POLR2K, RPTOR, DYNLT2, DYM, COMMD7, TMEM187, AC241585.1, NOL11, C1orf210, H2AC19, RAB2A, UBQLN4, PIN1, ZNF576, TSLIG1, PIGF, AC104532.2, RP11-371E8.4, CD200, TAMM41, LINS1, PAQR3, C10orf95,
PTPN4, NRF1, GJB7, SLC38A6, AC011513.3, COG1, PPP1R7, SUB1, C19orf67, BLOC1S4, RP11-315D16.2, MYNN, GPATCH2, PCTP, MRPL36, LRRC24, UBE2L5, TTC14, NAA30, XRCC1, HMG20A, NOL8, FBXO38, AC004980.7, GOLGA5
